TCF7 (transcription factor 7)
Homo sapiens, ChEA3 tissue library, fibroblast

Content: genes co-expressed with the factor in samples of this tissue

Co-expressed genes (300):
KRT18P60, ORC6, RP11-132M7.2, TCTN2, AC087392.1, METTL21A, LRTOMT, PIGHP1, CYP3A5, AC093106.6, GGTLC2, RRN3P3, HLA-DQA1, CTB-1144G6.5, RPL3P13, RP11-10O17.1, DBIP1, RP1-232L24.1, C15orf40, RPA4, RP11-111M22.2, SSH1, KLHL33, ITPRIPL1, ZNF891,
TMEM212, KLRD1, CHST6, RBFOX3, NEK5, TIPE1, RPS6KA5, GCNT3, CD226, SERBP1P3, COMMD4, KYNU, RBM22P2, RP11-44M6.3, CTD-2410N18.1, RP11-12D5.5, KANK1, AC000367.1, ADAMTSL3, FFAR2, SH2D3A, RP11-1042B17.1, MOGAT3, EMP2, RSKR,
C4orf36, HNRNPA1P54, PARP15, GOSR1, FTO, CA5A, CCDC125, ASB3, SRGAP1, ACOT11, SCYL3, PDZD7, ZBTB20, CACNA1A, KCNC4, HOMER2, DNAAF1, KCNB1, CHST12, ZDHHC15, ZNF268, FAM228B, SPATA17, PTAFR, GJD2,
ZNF397, RP11-192H23.4, WDPCP, TYRO3P, ZNF506, RP11-851M3.1, KLF6, CFLAR, SULT1B1, RASEF, KYAT1, FAM241A, CTD-2299E8.1, DNASE1, BBS5, RP11-567G24.1, ODF2L, GYG2P1, TNFRSF25, CYSLTR1, AL355480.1, AL023806.1, KLHL30, AC004813.1, PLD5,
CFAP54, VPS53, PER2, BTBD7P1, PRKN, ZBTB25, SLC36A2, KLF2P2, MT-ND5, ASTN2, CACNA1D, SAMD11P1, FANCE, CLN5, NOPCHAP1, MORC4, CRPPA, SHROOM1, HNRNPA1P40, L2HGDH, RP11-153M7.3, FRK, TTC7B, ZNF26, SLC3A1,
MARVELD3, IKZF3, ZNF562, SPATA4, RREB1, PCDHA4, GDPGP1, XKR4, CEP295, EEF1A1P31, NIBAN3, ARHGEF26, ZNF570, MYH7B, NOG, HERC2P5, TTC39C, MTRFR, HERC2P8, LIPH, CDC42EP3P1, UBA52P5, DSTNP5, MIPOL1, WTIP,
ARID3A, TSLIG3C, KIAA1328, FAM221A, ZNF280B, RP4-612C19.1, RNF122, TRIM72, FSIP2, KPNA5, RP11-219G10.1, RP11-812I20.2, XKR9, WDFY2, INTU, PPP1R26P1, RP1-228P16.1, TRIM41, ACTR3B, EFCAB11, ATP9B, RP11-286N22.8, SNRPEP4, MEIOC, LANCL3,
BMPR1B, STARD9, REL, ZNF527, SLCO3A1, ARL6IP1P1, PRKAB1, MIXL1, RP11-334E6.2, ACSF3, MS4A10, COL28A1, RGS9, RP11-578F21.3, C4BPB, TRPM4, ZC2HC1C, FGF12, U2AF1L4, ZNF793, EYS, ERBB3, ORC4, INO80C, TRIM73,
SCAND2P, ATP10B, STK31, UNC80, OR7E100P, RP11-307A17.2, DPY19L2P2, ZC3H11D, PGM5P2, TADA2A, STPG1, MACC1, KSR2, AMER3, C6orf132, PGBD4, LRRC4C, PA2G4P3, SPINK9, GPR83, RP11-98J23.1, RP11-253M7.3, RSRC1, MMACHC, KCNJ15,
ST3GAL2, TIMM50, TRAF3IP2, ABL2, PDE11A, MBD5, RP11-848G14.5, ZNF419, TMEM68, MIDN, SLC26A4, CDC20B, NUDT6, DNM1P51, HDHD3, KRT8P49, TBC1D8B, HINFP, CCNB3P1, HNRNPRP1, DMAC2L, RP11-215A21.2, SFI1, PHF24, FCAR,
TPM4P1, SCN2B, RPSAP48, SLC29A4, MIX23, RP11-346C16.2, CFAP157, LYRM7, AC008072.1, CCR4, METTL2A, LYPD4, SPN, TMEM182, RP3-455H14.1, SMAD2, ZNF70, HIF3A, RPL7P38, SLC43A2, REXO1L1P, PIAS2, PLEKHA3, IL5RA, EPC1,
MAPKAPK5, TACC2, PBLD, SFT2D2, CNKSR3, RPS15AP40, LLNLF-187D8.1, PRRT2, ZNF471, PXMP4, FAM184B, ZNF320, ZNF264, HTATSF1P1, KIAA1210, CD84, ADAD2, ZBTB8B, SLC35F1, KRT18P57, AC013470.6, CTD-2521M24.4, AMDHD1, ARID1B, BLOC1S6
